# formate dehydrogenase (quinone) activity

Organism: Escherichia coli K-12
Source: Gene Ontology annotations
Aspect: molecular function
Evidence codes: IBA biological aspect of ancestor; IDA direct assay; IEA electronic annotation; NAS non-traceable author statement

Catalysis of the reaction: formate + a quinone = CO2 + a quinol.

Genes annotated directly (7):
- fdnG (formate dehydrogenase N subunit alpha): enables, IDA PMID:1099093; IEA; IBA
- fdnH (formate dehydrogenase N subunit beta): enables, IDA PMID:1099093; IBA; IEA
- fdnI (formate dehydrogenase N subunit gamma): enables, IDA PMID:1099093; IBA
- fdoG (formate dehydrogenase O subunit alpha): enables, IDA PMID:1504073; IBA; IEA
- fdoH (formate dehydrogenase O subunit beta): enables, IDA PMID:1504073; IBA; IEA
- fdoI (formate dehydrogenase O subunit gamma): enables, IBA
- hybA (hydrogenase 2): enables, IBA

Complexes and other annotated entities (2):
- Formate dehydrogenase N complex: enables, NAS PMID:11884747
- Formate dehydrogenase Z complex: enables, NAS PMID:1504073

Identifier: GO:0036397
Parent terms: is a oxidoreductase activity, acting on CH or CH2 groups, quinone or similar compound as acceptor
